Organism: Homo sapiens
Source: Harmonizome dataset GO Biological Process Annotations 2023
Set type: biological process
Association: gene-biological process associations from curated gene annotations
Measurement: association by literature curation

Genes (124):
- ABI3 (ABI family member 3)
- ABL1 (ABL proto-oncogene 1, non-receptor tyrosine kinase)
- ABL2 (ABL proto-oncogene 2, non-receptor tyrosine kinase)
- ADGRG3 (adhesion G protein-coupled receptor G3)
- AKT1 (AKT serine/threonine kinase 1)
- AKT2 (AKT serine/threonine kinase 2)
- AMOT (angiomotin)
- AMOTL1 (angiomotin like 1)
- AMOTL2 (angiomotin like 2)
- ARHGAP18 (Rho GTPase activating protein 18)
- BEX4 (brain expressed X-linked 4)
- C1QTNF8 (C1q and TNF related 8)
- CADM4 (cell adhesion molecule 4)
- CAMSAP3 (calmodulin regulated spectrin associated protein family member 3)
- CAVIN1 (caveolae associated protein 1)
- CCDC125 (coiled-coil domain containing 125)
- CCDC25 (coiled-coil domain containing 25)
- CCL19 (C-C motif chemokine ligand 19)
- CCL21 (C-C motif chemokine ligand 21)
- CCR7 (C-C motif chemokine receptor 7)
- CDK6 (cyclin dependent kinase 6)
- CEACAM1 (CEA cell adhesion molecule 1)
- CFAP20 (cilia and flagella associated protein 20)
- CORT (cortistatin)
- CRK (CRK proto-oncogene, adaptor protein)
- CSF1R (colony stimulating factor 1 receptor)
- CSRP3 (cysteine and glycine rich protein 3)
- CYRIB (CYFIP related Rac1 interactor B)
- DAPK3 (death associated protein kinase 3)
- DOCK10 (dedicator of cytokinesis 10)
- DUOX1 (dual oxidase 1)
- DUOX2 (dual oxidase 2)
- DUOXA2 (dual oxidase maturation factor 2)
- ENPP2 (ectonucleotide pyrophosphatase/phosphodiesterase 2)
- ERBB4 (erb-b2 receptor tyrosine kinase 4)
- FBLN1 (fibulin 1)
- FES (FES proto-oncogene, tyrosine kinase)
- FGF1 (fibroblast growth factor 1)
- FGF17 (fibroblast growth factor 17)
- FGF18 (fibroblast growth factor 18)
- FGF19 (fibroblast growth factor 19)
- FGF2 (fibroblast growth factor 2)
- FGF20 (fibroblast growth factor 20)
- FGF21 (fibroblast growth factor 21)
- FGF22 (fibroblast growth factor 22)
- FGF23 (fibroblast growth factor 23)
- FGF3 (fibroblast growth factor 3)
- FGF4 (fibroblast growth factor 4)
- FGF5 (fibroblast growth factor 5)
- FGF6 (fibroblast growth factor 6)
- FGF7 (fibroblast growth factor 7)
- FGF8 (fibroblast growth factor 8)
- FGF9 (fibroblast growth factor 9)
- FLNA (filamin A)
- FRMD5 (FERM domain containing 5)
- FUT3 (fucosyltransferase 3 (Lewis blood group))
- FYN (FYN proto-oncogene, Src family tyrosine kinase)
- GATA3 (GATA binding protein 3)
- HACE1 (HECT domain and ankyrin repeat containing E3 ubiquitin protein ligase 1)
- KIF14 (kinesin family member 14)
- KIF2A (kinesin family member 2A)
- KRT5 (keratin 5)
- LDB1 (LIM domain binding 1)
- LDB2 (LIM domain binding 2)
- LMNA (lamin A/C)
- MACF1 (microtubule actin crosslinking factor 1)
- MEAK7 (MTOR associated protein MEAK7)
- MGAT3 (beta-1,4-mannosyl-glycoprotein 4-beta-N-acetylglucosaminyltransferase)
- MINK1 (misshapen like kinase 1)
- NEXN (nexilin F-actin binding protein)
- NTN1 (netrin 1)
- OCRL (OCRL inositol polyphosphate-5-phosphatase)
- OSGIN1 (oxidative stress induced growth inhibitor 1)
- PARD6B (par-6 family cell polarity regulator beta)
- PHPT1 (phosphohistidine phosphatase 1)
- PIN1 (peptidylprolyl cis/trans isomerase, NIMA-interacting 1)
- PKN1 (protein kinase N1)
- PKN2 (protein kinase N2)
- PLEKHG3 (pleckstrin homology and RhoGEF domain containing G3)
- PLXNA1 (plexin A1)
- PLXNA2 (plexin A2)
- PLXNA3 (plexin A3)
- PLXNA4 (plexin A4)
- PLXNB1 (plexin B1)
- PLXNB2 (plexin B2)
- PLXNC1 (plexin C1)
- PLXND1 (plexin D1)
- PRAG1 (PEAK1 related, kinase-activating pseudokinase 1)
- PRKX (protein kinase cAMP-dependent X-linked catalytic subunit)
- RAC1 (Rac family small GTPase 1)
- RAF1 (Raf-1 proto-oncogene, serine/threonine kinase)
- RCC2 (regulator of chromosome condensation 2)
- RHOA (ras homolog family member A)
- RHOB (ras homolog family member B)
- RIGI (RNA sensor RIG-I)
- ROBO4 (roundabout guidance receptor 4)
- ROCK1 (Rho associated coiled-coil containing protein kinase 1)
- ROCK2 (Rho associated coiled-coil containing protein kinase 2)
- SERPINE2 (serpin family E member 2)
- SGK1 (serum/glucocorticoid regulated kinase 1)
- SGK3 (serum/glucocorticoid regulated kinase family member 3)
- SPATA13 (spermatogenesis associated 13)
- SPINT2 (serine peptidase inhibitor, Kunitz type 2)
- SPOCK2 (SPARC (osteonectin), cwcv and kazal like domains proteoglycan 2)
- SPOCK3 (SPARC (osteonectin), cwcv and kazal like domains proteoglycan 3)
- SRCIN1 (SRC kinase signaling inhibitor 1)
- SST (somatostatin)
- TACSTD2 (tumor associated calcium signal transducer 2)
- TBCCD1 (TBCC domain containing 1)
- TGFB1 (transforming growth factor beta 1)
- TMIGD1 (transmembrane and immunoglobulin domain containing 1)
- TMSB10 (thymosin beta 10)
- TMSB15A (thymosin beta 15A)
- TMSB4X (thymosin beta 4 X-linked)
- TMSB4Y (thymosin beta 4 Y-linked)
- TNC (tenascin C)
- TNN (tenascin N)
- TNR (tenascin R)
- TNXB (tenascin XB)
- TRIM32 (tripartite motif containing 32)
- TTBK2 (tau tubulin kinase 2)
- TWIST1 (twist family bHLH transcription factor 1)
- USP17L2 (ubiquitin specific peptidase 17 like family member 2)
- WAS (WASP actin nucleation promoting factor)

Gene list: regulation of cell motility
Any process that modulates the frequency, rate or extent of cell motility. (Gene Ontology, GO_2000145)
Link: http://amigo.geneontology.org/amigo/term/GO_2000145
